histone H3K4 trimethyltransferase activity
Sus scrofa, Gene Ontology annotations

Catalysis of the reaction: L-lysyl4-[histone H3] + 3 S-adenosyl-L-methionine = 2 H+ + N6,N6-trimethyl-L-lysyl4-[histone H3] + 3 S-adenosyl-L-homocysteine. This reaction is the successive addition of three methyl groups to the unmethylated lysine residue at position 4 of histone H3, producing histone H3K4me3.

Identifier: GO:0140999
Synonyms: histone H3K4 trimethylase activity; histone lysine N-trimethyltransferase activity (H3-K4 specific)
Parent terms: is a histone H3K4 methyltransferase activity
Aspect: molecular function
Evidence codes: IEA electronic annotation

Genes annotated directly: enables, IEA (4):
- KMT2A (lysine methyltransferase 2A)
- SMYD1 (SET and MYND domain containing 1)
- SMYD2 (SET and MYND domain containing 2)
- SMYD3 (SET and MYND domain containing 3)
